# positive regulation of monooxygenase activity

Organism: Homo sapiens
Source: Harmonizome dataset GO Biological Process Annotations
Set type: biological process
Association: gene-biological process associations from curated gene annotations
Measurement: association by literature curation

Any process that activates or increases the activity of a monooxygenase. (Gene Ontology, GO_0032770)

Genes (22):
- AKT1 (AKT serine/threonine kinase 1)
- CDH3 (cadherin 3)
- NOS1AP (nitric oxide synthase 1 adaptor protein)
- AGTR2 (angiotensin II receptor type 2)
- HTR2B (5-hydroxytryptamine receptor 2B)
- PTK2B (protein tyrosine kinase 2 beta)
- KRAS (KRas proto-oncogene, GTPase)
- IFNG (interferon gamma)
- TERT (telomerase reverse transcriptase)
- GCH1 (GTP cyclohydrolase 1)
- NPR3 (natriuretic peptide receptor 3)
- FCER2 (Fc epsilon receptor II)
- PARK7 (Parkinsonism associated deglycase)
- GDNF (glial cell derived neurotrophic factor)
- HIF1A (hypoxia inducible factor 1 subunit alpha)
- TNF (tumor necrosis factor)
- POR (cytochrome p450 oxidoreductase)
- SCARB1 (scavenger receptor class B member 1)
- INS (insulin)
- APOE (apolipoprotein E)
- IL1B (interleukin 1 beta)
- TERF2 (telomeric repeat binding factor 2)

Link: http://amigo.geneontology.org/amigo/term/GO:0032770
